GO term: mitotic spindle elongation
Species: Candidozyma auris
Database: Gene Ontology annotations
Description: The cell cycle process in which the distance is lengthened between poles of the mitotic spindle. Mitotic spindle elongation begins during mitotic prophase and ends during mitotic anaphase B.
Identifier: GO:0000022
Synonyms: spindle elongation during mitosis
Parent terms: is a spindle elongation; is a mitotic cell cycle process; part of mitotic sister chromatid segregation; part of mitotic spindle organization
Child terms with annotated genes: mitotic spindle midzone assembly (2); mitotic spindle formation (spindle phase one) (2)
Aspect: biological process
Evidence codes: IEA electronic annotation

Genes annotated directly (3):
- B9J08_002403: acts upstream of or within, IEA
- B9J08_003034: acts upstream of or within, IEA
- B9J08_004970: acts upstream of or within, IEA

Further genes annotated to more specific terms (2):
- B9J08_003220
- B9J08_002064
